Organism: Bos taurus
Source: Gene Ontology annotations
Aspect: biological process
Evidence codes: IBA biological aspect of ancestor; IEA electronic annotation; ISS sequence or structural similarity

Genes annotated directly (8):
- GZMO (granyme O): involved in, ISS
- NAIP (NLR family apoptosis inhibitory protein): involved in, IBA
- GSDMA (gasdermin A): involved in, IBA
- NLRC4 (NLR family CARD domain containing 4): involved in, IEA; ISS
- CASP6 (caspase 6): involved in, ISS
- GSDMD (gasdermin D): involved in, IBA; IEA
- CASP4 (caspase 4, apoptosis-related cysteine peptidase): involved in, IBA; ISS
- APIP (APAF1 interacting protein): involved in, ISS; IEA

Genes annotated directly: involved in, IEA (4):
- CASP1 (caspase 1)
- CASP3 (caspase 3)
- GSDME (gasdermin E)
- NLRP1 (NLR family pyrin domain containing 1)

GO term: pyroptotic inflammatory response
A gasdermin-dependent inflammatory response that is associated with the generation of pyrogenic mediators such as IL-1beta and IL-18. Gasdermins are activated by caspase-1 or caspase-4/11, or by certain granzymes. In some, but not all cells, it can lead to pyroptotic programmed cell death.
Identifier: GO:0070269
Parent terms: is a inflammatory response
Child terms with annotated genes: pyroptotic cell death (3)
